Gene set: GOBP_GLUCAN_METABOLIC_PROCESS
Species: Mus musculus
Database: MSigDB 2026.2.Mm, GO biological process
Description: glucan metabolic process
Exact source: GO:0044042

Members (91):
- Npc1 (NPC intracellular cholesterol transporter 1)
- Slc37a4 (solute carrier family 37 (glucose-6-phosphate transporter), member 4)
- Dyrk2 (dual-specificity tyrosine phosphorylation regulated kinase 2)
- Pth (parathyroid hormone)
- Mgam (maltase-glucoamylase)
- Enpp1 (ectonucleotide pyrophosphatase/phosphodiesterase 1)
- Wdr45b (WD repeat domain 45B)
- Epm2a (epilepsy, progressive myoclonic epilepsy, type 2 gene alpha)
- Gys1 (glycogen synthase 1, muscle)
- Epm2aip1 (EPM2A interacting protein 1)
- Gnmt (glycine N-methyltransferase)
- Agl (amylo-1,6-glucosidase, 4-alpha-glucanotransferase)
- Gfpt1 (glutamine fructose-6-phosphate transaminase 1)
- Akt2 (Akt serine/threonine kinase 2)
- Sorbs1 (sorbin and SH3 domain containing 1)
- Gsk3b (glycogen synthase kinase 3 beta)
- Inpp5k (inositol polyphosphate 5-phosphatase K)
- Esrrb (estrogen related receptor, beta)
- Prkag2 (protein kinase, AMP-activated, gamma 2 non-catalytic subunit)
- Pomc (pro-opiomelanocortin-alpha)
- Gabarapl1 (GABA type A receptor associated protein like 1)
- Gaa (glucosidase, alpha, acid)
- Irs2 (insulin receptor substrate 2)
- Khk (ketohexokinase)
- Phkg1 (phosphorylase kinase gamma 1)
- Lepr (leptin receptor)
- Adra1b (adrenergic receptor, alpha 1b)
- Wipi1 (WD repeat domain, phosphoinositide interacting 1)
- Phkg2 (phosphorylase kinase, gamma 2 (testis))
- Il6st (interleukin 6 signal transducer)
- Ppp1r3d (protein phosphatase 1, regulatory subunit 3D)
- Mir1a-1 (microRNA 1a-1)
- Hmgb1 (high mobility group box 1)
- Adrb1 (adrenergic receptor, beta 1)
- Pask (PAS domain containing serine/threonine kinase)
- Grb10 (growth factor receptor bound protein 10)
- Acadm (acyl-Coenzyme A dehydrogenase, medium chain)
- C1qtnf2 (C1q and tumor necrosis factor related protein 2)
- Mir1a-2 (microRNA 1a-2)
- Atg3 (autophagy related 3)
- Wdr45 (WD repeat domain 45)
- Pygb (brain glycogen phosphorylase)
- Per2 (period circadian clock 2)
- Pcdh12 (protocadherin 12)
- Ins2 (insulin II)
- Ppp1r3f (protein phosphatase 1, regulatory subunit 3F)
- Ins1 (insulin I)
- Wipi2 (WD repeat domain, phosphoinositide interacting 2)
- Pgf (placental growth factor)
- Nr1d1 (nuclear receptor subfamily 1, group D, member 1)
- Phkb (phosphorylase kinase beta)
- Prkag3 (protein kinase, AMP-activated, gamma 3 non-catalytic subunit)
- Atg12 (autophagy related 12)
- Pgm1 (phosphoglucomutase 1)
- Nhlrc1 (NHL repeat containing 1)
- Gbe1 (1,4-alpha-glucan branching enzyme 1)
- Comt (catechol-O-methyltransferase)
- Gck (glucokinase)
- Stk40 (serine/threonine kinase 40)
- Gys2 (glycogen synthase 2)
- Akt1 (Akt serine/threonine kinase 1)
- Igf2 (insulin-like growth factor 2)
- Ugp2 (UDP-glucose pyrophosphorylase 2)
- Rb1cc1 (RB1-inducible coiled-coil 1)
- Blvra (biliverdin reductase A)
- Pgm2 (phosphoglucomutase 2)
- Atg2a (autophagy related 2A)
- Ppp1r3e (protein phosphatase 1, regulatory subunit 3E)
- Pfkm (phosphofructokinase, muscle)
- Ppp1r3g (protein phosphatase 1, regulatory subunit 3G)
- Ppp1r3a (protein phosphatase 1, regulatory subunit 3A)
- Phka1 (phosphorylase kinase alpha 1)
- Pygl (liver glycogen phosphorylase)
- Stbd1 (starch binding domain 1)
- Cd36 (CD36 molecule)
- G6pc1 (glucose-6-phosphatase catalytic subunit 1)
- Irs1 (insulin receptor substrate 1)
- Ppp1r3b (protein phosphatase 1, regulatory subunit 3B)
- Ppp1ca (protein phosphatase 1 catalytic subunit alpha)
- Phka2 (phosphorylase kinase alpha 2)
- Ppp1cb (protein phosphatase 1 catalytic subunit beta)
- Gyg1 (glycogenin 1)
- Pygm (muscle glycogen phosphorylase)
- Insr (insulin receptor)
- Ppp1r3c (protein phosphatase 1, regulatory subunit 3C)
- Tcf7l2 (transcription factor 7 like 2, T cell specific, HMG box)
- Atg2b (autophagy related 2B)
- Igf1 (insulin-like growth factor 1)
- Ptges3 (prostaglandin E synthase 3)
- Adcy10 (adenylate cyclase 10)
- Mtor (mechanistic target of rapamycin kinase)
